# tRNA(Phe) (7-(3-amino-3-carboxypropyl)wyosine37-C2)-hydroxylase activity

Organism: Xenopus tropicalis
Source: Gene Ontology annotations
Aspect: molecular function
Evidence codes: IBA biological aspect of ancestor; IEA electronic annotation

Catalysis of the reaction: 2-oxoglutarate + O2 + 7-[(3S)-(3-amino-3-carboxypropyl)]-wyosine37 in tRNAPhe = succinate + carbon dioxide + 7-(2-hydroxy-3-amino-3-carboxypropyl)-wyosine37 in tRNAPhe.

Genes annotated directly (1):
- tyw5 (tRNA-yW synthesizing protein 5): enables, IEA; IBA

Identifier: GO:0102524
Synonyms: tRNAPhe (7-(3-amino-3-carboxypropyl)wyosine37-C2)-hydroxylase activity
Parent terms: is a 2-oxoglutarate-dependent dioxygenase activity; is a catalytic activity, acting on a tRNA
